Transcription factor: RORC (RAR related orphan receptor C)
Species: Homo sapiens
Database: ChEA3 tissue library, muscle
Content: genes co-expressed with the factor in samples of this tissue

Co-expressed genes (300):
RPL3L, KCNJ11, PYGM, ADSS1, RPUSD4, ALDH1L1, MYOZ1, ANKRD23, UBAC1, COQ8A, PGM1, IPO13, ASB8, TMOD4, MBP, PRKN, UBE2D4, C22orf39, RNF157, ASB2, EEPD1, TMEM38A, OGDH, PHKG1, FEM1A,
NEURL1, UBE2QL1, NMNAT3, DCAF6, PARVB, TCEA3, RNF123, ENO3, CLIC5, DUSP26, KIF1C, P2RY2, TADA2B, PFKM, LINGO4, MAPK12, CAMK2B, ADHFE1, HJV, TCAP, KBTBD12, MYOZ3, PLPP7, PEBP4, GPR157,
FHL3, EPM2A, KCNA7, LRRC20, MYLK2, PFKFB1, PGAM2, MAOB, GAMT, CIPC, TRIM54, PRKCQ, EEF1A2, MAPT, CLCN4, PERM1, TNNI2, ART1, IMPA2, ASB10, LRRC2, ZNF76, PTPN3, SCN1B, STAT5B,
KCNJ12, AKAP1, GMPR, RXRA, UCP3, ATP1A2, DGLUCY, PDK2, ILRUN, SATB1, ALDH5A1, JPH1, SYNPO, C19orf47, CBX7, CAND2, CPT1B, DYRK1B, DCUN1D2, LDHD, ST3GAL3, CEP85, PGPEP1L, SAMM50, CACNA2D3,
TMEM143, DUSP3, TFEB, COX10, SLC25A12, ANK1, ATP2A1, HHATL, SETD3, KCNS3, DNAJA3, DHRS7C, KLHL38, CACNA1S, FYCO1, NDRG2, CAMK2A, CHRNA10, CASQ1, ACADS, RAF1, TRIM7, PLCD4, SLC2A4, ACSS2,
TRIP10, PHKA1, SGCG, FAM220A, MYOT, IDH2, DUSP13B, AMPD1, ANKRD40, SRRD, GKAP1, CNKSR1, DUSP29, SLN, USP2, SEMA4D, MKNK2, PPP1R1A, SEMA6C, OSBPL1A, CLCN1, CASTOR3P, CACNG6, YIPF7, ART3,
BTBD6, COQ7, CKMT2, NRDC, SCN4A, EIF4E3, NOS1, LMOD3, PACSIN3, TMEM52, MYBPC2, DBNDD2, CUTC, GOT2, WWP1, SMCO1, RAD23A, COX6A2, COQ9, TSPAN7, DVL1, ARHGEF10L, C1orf21, SLC25A4, FBP2,
ANKRD39, CRAT, DCAF8, CD38, CAMK2G, MYADML2, ST6GALNAC2, DUSP28, UQCC1, FXYD1, RPP14, LRRC14B, MACROD1, TRAPPC9, SIRT5, TAPT1, POU6F1, PHYH, CAP2, KCNT1, DIS3L, FHOD1, FOXO4, FITM1, C10orf71,
LSMEM1, SMTNL2, CRY2, CNNM4, RBFOX1, NIPSNAP2, STIM1, HADH, TUBA8, PLA2G4F, CUL4A, SLC25A42, CHCHD3, STAC3, ASB16, ACAT1, RTN2, VPS4A, CPEB3, AGMAT, RILP, KEAP1, HAGH, ACADVL, SGCA,
POLR3E, HIF1AN, ASB15, APOBEC2, DOP1B, COQ10A, TNNC2, GID4, SHISA4, UCKL1, AKTIP, UBE2G1, CACNB1, THRB, FAF1, HADHB, COBL, ALKBH5, ACO2, OPTN, DEPTOR, GPD1, LBX1, SLC24A3, CNBP,
FBXO31, AMIGO1, MB, DNAJB6, NIPSNAP3B, CACNG1, DNASE1L1, SLC29A2, ASB12, PPM1J, ENSA, PPP3CB, ESRRA, VDAC3, KANSL3, PKIA, FBXL17, RGMA, SYPL2, PLA2G4C, SDHA, TNNT1, ECSIT, FSD2, PRKAR2A,
PROB1, GIMAP6, GYS1, IDI2, PPP1R3C, PLAAT1, GPD1L, FUNDC2, ASB14, USP19, PPP1R3F, MEF2D, ATP2B2, CMBL, TECR, TMEM233, SESN1, KLHL33, PHKB, GPT2, MFN2, PIP4K2B, GUCD1, ETFDH, OSBPL11
